# mannitol dehydrogenase activity

Organism: Aspergillus nidulans FGSC A4
Source: Gene Ontology annotations
Aspect: molecular function
Evidence codes: IBA biological aspect of ancestor

Catalysis of the reaction: D-mannitol + NAD+ = D-mannose + H+ + NADH.

Genes annotated directly (1):
- AN2815: enables, IBA

Identifier: GO:0046029
Parent terms: is a oxidoreductase activity, acting on the CH-OH group of donors, NAD or NADP as acceptor; is a hexitol dehydrogenase activity
